PMC8820466-NIHMS1759623-supplement-Supplementary Table 4.xlsx-Sheet1-up-regulated Targets
Homo sapiens, Enrichr library Rummagene signatures

Study: PMC8820466
Set type: gene sets mined from supplementary tables of open-access papers
Resource: https://rummagene.com/

Labelled up (144):
- AAMDC (adipogenesis associated Mth938 domain containing)
- ABL2 (ABL proto-oncogene 2, non-receptor tyrosine kinase)
- ACP6 (acid phosphatase 6, lysophosphatidic)
- ACTN1 (actinin alpha 1)
- AK4 (adenylate kinase 4)
- AK4P3 (adenylate kinase 4 pseudogene 3)
- ALCAM (activated leukocyte cell adhesion molecule)
- AMIGO2 (adhesion molecule with Ig like domain 2)
- AP1S2 (adaptor related protein complex 1 subunit sigma 2)
- BICC1 (BicC family RNA binding protein 1)
- C2CD4B (C2 calcium dependent domain containing 4B)
- CABIN1 (calcineurin binding protein 1)
- CAST (calpastatin)
- CAV1 (caveolin 1)
- CBX1 (chromobox 1)
- CCDC148 (coiled-coil domain containing 148)
- CCNB2 (cyclin B2)
- CCNF (cyclin F)
- CCS (copper chaperone for superoxide dismutase)
- CDC20 (cell division cycle 20)
- CDCA7L (cell division cycle associated 7 like)
- CDH3 (cadherin 3)
- CDK14 (cyclin dependent kinase 14)
- CFDP1 (chromatin remodeling protein CFDP1)
- CKB (creatine kinase B)
- CLDN3 (claudin 3)
- CLIP4 (CAP-Gly domain containing linker protein family member 4)
- COL18A1 (collagen type XVIII alpha 1 chain)
- CPNE1 (copine 1)
- CTSD (cathepsin D)
- CXXC1 (CXXC finger protein 1)
- CYB5R2 (cytochrome b5 reductase 2)
- CYP1B1 (cytochrome P450 family 1 subfamily B member 1)
- CYP24A1 (cytochrome P450 family 24 subfamily A member 1)
- CYTH3 (cytohesin 3)
- DCBLD1 (discoidin, CUB and LCCL domain containing 1)
- DNAJB6 (DnaJ heat shock protein family (Hsp40) member B6)
- DSC2 (desmocollin 2)
- EEF1D (eukaryotic translation elongation factor 1 delta)
- EFR3B (EFR3 homolog B)
- EIF2AK4 (eukaryotic translation initiation factor 2 alpha kinase 4)
- EIF3L (eukaryotic translation initiation factor 3 subunit L)
- ETS1 (ETS proto-oncogene 1, transcription factor)
- F8A1 (coagulation factor VIII associated 1)
- F8A2 (coagulation factor VIII associated 2)
- F8A3 (coagulation factor VIII associated 3)
- FABP5 (fatty acid binding protein 5)
- FABP5P3 (fatty acid binding protein 5 pseudogene 3)
- FBXO32 (F-box protein 32)
- FILIP1L (filamin A interacting protein 1 like)
- FTL (ferritin light chain)
- FUT8 (fucosyltransferase 8)
- GAPDH (glyceraldehyde-3-phosphate dehydrogenase)
- GCAT (glycine C-acetyltransferase)
- GDE1 (glycerophosphodiester phosphodiesterase 1)
- GJC1 (gap junction protein gamma 1)
- GLUL (glutamate-ammonia ligase)
- GPS2 (G protein pathway suppressor 2)
- HMMR (hyaluronan mediated motility receptor)
- HSP90AB1 (heat shock protein 90 alpha family class B member 1)
- HSP90AB3P (heat shock protein 90 alpha family class B member 3, pseudogene)
- IFFO2 (intermediate filament family orphan 2)
- IGF1R (insulin like growth factor 1 receptor)
- KIFC2 (kinesin family member C2)
- LAMP2 (lysosome associated membrane protein 2)
- LCN2 (lipocalin 2)
- LEPR (leptin receptor)
- LFNG (LFNG O-fucosylpeptide 3-beta-N-acetylglucosaminyltransferase)
- LIMS1 (LIM zinc finger domain containing 1)
- MAP3K1 (mitogen-activated protein kinase kinase kinase 1)
- MAP3K14 (mitogen-activated protein kinase kinase kinase 14)
- MCAM (melanoma cell adhesion molecule)
- MICA (MHC class I polypeptide-related sequence A)
- MICALL1 (MICAL like 1)
- MICB (MHC class I polypeptide-related sequence B)
- MTCH1 (mitochondrial carrier 1)
- MTUS1 (microtubule associated scaffold protein 1)
- MXI1 (MAX interactor 1, dimerization protein)
- MYADM (myeloid associated differentiation marker)
- NFE2L3 (NFE2 like bZIP transcription factor 3)
- NKX3-1 (NK3 homeobox 1)
- NPM1 (nucleophosmin 1)
- NRBP1 (nuclear receptor binding protein 1)
- NUAK1 (NUAK family kinase 1)
- OAZ2 (ornithine decarboxylase antizyme 2)
- PAIP2 (poly(A) binding protein interacting protein 2)
- PAQR9 (progestin and adipoQ receptor family member 9)
- PCDHGC3 (protocadherin gamma subfamily C, 3)
- PCYOX1 (prenylcysteine oxidase 1)
- PDGFB (platelet derived growth factor subunit B)
- PDLIM4 (PDZ and LIM domain 4)
- PEG10 (paternally expressed 10)
- PLD1 (phospholipase D1)
- PLEKHB1 (pleckstrin homology domain containing B1)
- PLOD2 (procollagen-lysine,2-oxoglutarate 5-dioxygenase 2)
- PNKP (polynucleotide kinase 3'-phosphatase)
- PPP1R18 (protein phosphatase 1 regulatory subunit 18)
- PPP2R5D (protein phosphatase 2 regulatory subunit B'delta)
- PRCP (prolylcarboxypeptidase)
- PRICKLE1 (prickle planar cell polarity protein 1)
- PRPF4 (pre-mRNA splicing tri-snRNP complex factor PRPF4)
- PRSS23 (serine protease 23)
- QKI (QKI, KH domain containing RNA binding)
- RANGAP1 (Ran GTPase activating protein 1)
- RBMX (RNA binding motif protein X-linked)
- RNASEH2C (ribonuclease H2 subunit C)
- RNF181 (ring finger protein 181)
- RPL12 (ribosomal protein L12)
- RPS10 (ribosomal protein S10)
- RPS2 (ribosomal protein S2)
- RTKN2 (rhotekin 2)
- RUNX1 (RUNX family transcription factor 1)
- RXRB (retinoid X receptor beta)
- SBF1 (SET binding factor 1)
- SCIN (scinderin)
- SLC26A2 (solute carrier family 26 member 2)
- SLC39A7 (solute carrier family 39 member 7)
- SNX24 (sorting nexin 24)
- SORD (sorbitol dehydrogenase)
- SPECC1 (sperm antigen with calponin homology and coiled-coil domains 1)
- STMN1 (stathmin 1)
- SULT1A1 (sulfotransferase family 1A member 1)
- SULT1A2 (sulfotransferase family 1A member 2)
- SULT1A3 (sulfotransferase family 1A member 3)
- SULT1A4 (sulfotransferase family 1A member 4)
- SUN2 (Sad1 and UNC84 domain containing 2)
- TAF11 (TATA-box binding protein associated factor 11)
- TFCP2L1 (transcription factor CP2 like 1)
- THBS1 (thrombospondin 1)
- TNIP1 (TNFAIP3 interacting protein 1)
- TP53 (tumor protein p53)
- TPI1 (triosephosphate isomerase 1)
- TRIM2 (tripartite motif containing 2)
- TRIO (trio Rho guanine nucleotide exchange factor)
- TUBB3 (tubulin beta 3 class III)
- UBTD1 (ubiquitin domain containing 1)
- UGT8 (UDP glycosyltransferase 8)
- VAT1 (vesicle amine transport 1)
- VIM (vimentin)
- VKORC1 (vitamin K epoxide reductase complex subunit 1)
- WFDC2 (WAP four-disulfide core domain 2)
- WNT7B (Wnt family member 7B)
- YBX1 (Y-box binding protein 1)
- ZZEF1 (zinc finger ZZ-type and EF-hand domain containing 1)
